Brugada syndrome 3
Rattus norvegicus, Rat Genome Database disease ontology annotations

A Brugada syndrome that has material basis in heterozygous mutation in the gene encoding the alpha-1C subunit of the L-type voltage-dependent calcium channel (CACNA1C) on chromosome 12p13.

Identifier: DOID:0110220
Synonyms: BRGDA3
Parent terms: is a Brugada syndrome
Evidence codes: ISO sequence orthology

Genes annotated directly (1):
- Cacna1c (calcium voltage-gated channel subunit alpha1 C): ISO from CTD; ISO from OMIM; ISO from ClinVar PMID:15863612
